TBC1D2B
Homo sapiens, miEAA, NPInter mature

microRNAs (17):
hsa-miR-4267 hsa-miR-766-3p hsa-miR-564 hsa-miR-30b-3p hsa-miR-30d-3p hsa-miR-495-3p hsa-miR-194-3p hsa-miR-5688 hsa-miR-361-3p hsa-miR-6893-3p hsa-miR-4644 hsa-miR-30c-1-3p hsa-miR-298 hsa-miR-30e-3p hsa-miR-4306 hsa-miR-185-3p hsa-miR-30a-3p
